microRNA set: epithelial to mesenchymal transition (GO:0001837)
Species: Homo sapiens
Database: miEAA, GO Annotations indirect mature

microRNAs (913):
hsa-miR-4738-3p, hsa-miR-4505, hsa-miR-302f, hsa-miR-320b, hsa-miR-4485-5p, hsa-miR-486-5p, hsa-miR-101-5p, hsa-miR-1283, hsa-miR-4676-5p, hsa-miR-1281, hsa-miR-4677-3p, hsa-miR-1252-3p, hsa-miR-5011-5p, hsa-miR-1827, hsa-miR-509-3-5p, hsa-miR-6741-3p, hsa-miR-6779-5p, hsa-miR-126-3p, hsa-miR-383-3p, hsa-miR-6833-5p, hsa-miR-548am-3p, hsa-miR-26a-1-3p, hsa-miR-365a-5p, hsa-miR-5001-5p, hsa-miR-4651,
hsa-miR-4638-3p, hsa-miR-6807-3p, hsa-miR-548ac, hsa-miR-4755-5p, hsa-miR-192-5p, hsa-miR-885-5p, hsa-miR-25-3p, hsa-miR-629-3p, hsa-let-7d-5p, hsa-miR-217-5p, hsa-miR-153-5p, hsa-miR-1305, hsa-miR-607, hsa-miR-4720-3p, hsa-miR-5093, hsa-miR-193b-5p, hsa-miR-3919, hsa-miR-1231, hsa-miR-211-5p, hsa-miR-299-3p, hsa-miR-5007-3p, hsa-miR-4307, hsa-miR-3679-3p, hsa-miR-548bb-3p, hsa-miR-4474-3p,
hsa-let-7f-5p, hsa-miR-1277-5p, hsa-miR-6824-3p, hsa-miR-1292-3p, hsa-miR-193a-3p, hsa-miR-6887-3p, hsa-miR-520h, hsa-miR-6855-5p, hsa-miR-29b-2-5p, hsa-miR-1275, hsa-miR-140-3p, hsa-miR-503-5p, hsa-miR-3688-3p, hsa-miR-4777-3p, hsa-miR-567, hsa-miR-6826-3p, hsa-miR-6764-3p, hsa-miR-16-1-3p, hsa-miR-4495, hsa-miR-18a-5p, hsa-miR-29c-5p, hsa-miR-497-5p, hsa-miR-3943, hsa-miR-548g-5p, hsa-miR-3162-3p,
hsa-miR-548l, hsa-miR-23a-5p, hsa-miR-454-3p, hsa-let-7f-2-3p, hsa-miR-3144-3p, hsa-miR-5192, hsa-miR-219a-5p, hsa-miR-6832-3p, hsa-miR-4650-5p, hsa-miR-26b-5p, hsa-miR-7151-3p, hsa-miR-548f-5p, hsa-miR-3910, hsa-miR-494-3p, hsa-miR-6732-5p, hsa-miR-489-3p, hsa-miR-4455, hsa-miR-8085, hsa-miR-3529-3p, hsa-miR-128-1-5p, hsa-miR-378f, hsa-miR-421, hsa-miR-5683, hsa-miR-4478, hsa-miR-185-5p,
hsa-miR-4793-5p, hsa-miR-519d-5p, hsa-miR-6792-5p, hsa-miR-4649-3p, hsa-miR-29b-3p, hsa-miR-6799-5p, hsa-miR-454-5p, hsa-miR-142-3p, hsa-miR-4436a, hsa-miR-4691-5p, hsa-miR-33b-3p, hsa-miR-3140-3p, hsa-miR-4680-3p, hsa-miR-5692b, hsa-miR-371b-5p, hsa-miR-4306, hsa-miR-2276-5p, hsa-miR-592, hsa-miR-6839-3p, hsa-miR-30c-2-3p, hsa-miR-3074-3p, hsa-miR-761, hsa-miR-183-3p, hsa-miR-6817-3p, hsa-miR-5000-3p,
hsa-miR-8485, hsa-miR-493-5p, hsa-miR-762, hsa-miR-4782-3p, hsa-miR-6893-5p, hsa-miR-548av-5p, hsa-miR-216a-3p, hsa-let-7f-1-3p, hsa-miR-8076, hsa-miR-6715a-3p, hsa-miR-122-5p, hsa-miR-4288, hsa-miR-3190-5p, hsa-miR-4656, hsa-miR-4427, hsa-miR-504-3p, hsa-miR-6737-5p, hsa-miR-6765-5p, hsa-miR-2682-3p, hsa-miR-204-3p, hsa-miR-425-5p, hsa-miR-6870-5p, hsa-miR-221-5p, hsa-miR-4665-5p, hsa-miR-33a-5p,
hsa-miR-4295, hsa-miR-1307-3p, hsa-miR-3123, hsa-miR-296-5p, hsa-miR-6083, hsa-miR-8077, hsa-miR-455-3p, hsa-miR-616-3p, hsa-miR-181d-5p, hsa-miR-4748, hsa-miR-625-5p, hsa-miR-1972, hsa-miR-301b-3p, hsa-miR-3689a-3p, hsa-miR-6812-5p, hsa-miR-6819-5p, hsa-miR-6502-3p, hsa-miR-6754-5p, hsa-miR-512-5p, hsa-miR-6892-3p, hsa-miR-4690-3p, hsa-miR-4789-3p, hsa-miR-324-5p, hsa-miR-615-3p, hsa-miR-509-5p,
hsa-miR-888-5p, hsa-miR-513c-3p, hsa-miR-30d-3p, hsa-miR-34b-3p, hsa-miR-3661, hsa-miR-3689d, hsa-miR-24-3p, hsa-miR-616-5p, hsa-miR-526b-5p, hsa-miR-5187-3p, hsa-miR-18b-5p, hsa-miR-214-5p, hsa-miR-8054, hsa-miR-6797-5p, hsa-miR-6836-3p, hsa-miR-139-5p, hsa-miR-760, hsa-miR-548aw, hsa-miR-7159-5p, hsa-miR-4255, hsa-miR-19b-2-5p, hsa-miR-4796-3p, hsa-miR-186-5p, hsa-miR-34a-3p, hsa-miR-543,
hsa-miR-4314, hsa-miR-3662, hsa-miR-338-5p, hsa-miR-3923, hsa-miR-224-5p, hsa-miR-4477a, hsa-miR-4708-3p, hsa-miR-5586-3p, hsa-miR-4668-5p, hsa-miR-4465, hsa-miR-892a, hsa-miR-196b-5p, hsa-miR-548x-5p, hsa-miR-519d-3p, hsa-miR-6086, hsa-miR-335-3p, hsa-miR-891a-3p, hsa-miR-6766-3p, hsa-miR-4762-3p, hsa-miR-6787-3p, hsa-miR-377-5p, hsa-miR-6761-3p, hsa-miR-591, hsa-miR-548aq-3p, hsa-miR-4279,
hsa-miR-3613-5p, hsa-miR-106a-5p, hsa-miR-584-3p, hsa-miR-6798-5p, hsa-miR-498-5p, hsa-miR-202-5p, hsa-miR-526b-3p, hsa-miR-648, hsa-miR-30e-3p, hsa-miR-205-5p, hsa-miR-4507, hsa-miR-3121-3p, hsa-miR-148a-3p, hsa-let-7b-3p, hsa-miR-515-5p, hsa-miR-4723-3p, hsa-miR-2681-5p, hsa-miR-4641, hsa-miR-29b-1-5p, hsa-miR-6771-5p, hsa-miR-3191-5p, hsa-miR-1587, hsa-miR-5588-5p, hsa-miR-652-3p, hsa-miR-6888-3p,
hsa-miR-34c-3p, hsa-miR-933, hsa-miR-410-3p, hsa-miR-595, hsa-miR-362-3p, hsa-miR-670-3p, hsa-miR-561-3p, hsa-miR-204-5p, hsa-miR-4469, hsa-miR-135a-5p, hsa-miR-7114-5p, hsa-miR-574-5p, hsa-miR-5689, hsa-miR-6511b-5p, hsa-miR-3183, hsa-miR-1246, hsa-miR-4693-5p, hsa-miR-3668, hsa-miR-200c-3p, hsa-miR-377-3p, hsa-miR-21-5p, hsa-miR-6739-5p, hsa-miR-9-3p, hsa-miR-548o-3p, hsa-miR-6127,
hsa-miR-4328, hsa-miR-8064, hsa-miR-532-5p, hsa-miR-373-5p, hsa-miR-130b-5p, hsa-miR-6769b-3p, hsa-miR-200a-5p, hsa-miR-4722-5p, hsa-miR-410-5p, hsa-miR-6756-5p, hsa-miR-633, hsa-miR-378h, hsa-miR-449b-5p, hsa-miR-6739-3p, hsa-miR-194-3p, hsa-miR-483-3p, hsa-miR-449a, hsa-miR-6500-3p, hsa-miR-3135b, hsa-miR-26a-5p, hsa-miR-378d, hsa-miR-4723-5p, hsa-miR-551b-5p, hsa-miR-3920, hsa-miR-6781-3p,
hsa-miR-5787, hsa-miR-29a-5p, hsa-miR-642a-5p, hsa-miR-8058, hsa-miR-206, hsa-miR-6847-5p, hsa-miR-6815-3p, hsa-miR-214-3p, hsa-miR-3160-3p, hsa-miR-92a-3p, hsa-miR-504-5p, hsa-miR-492, hsa-miR-7110-3p, hsa-miR-6733-5p, hsa-miR-4774-5p, hsa-miR-3064-3p, hsa-miR-363-3p, hsa-miR-6867-5p, hsa-miR-4510, hsa-miR-6791-3p, hsa-miR-497-3p, hsa-miR-34a-5p, hsa-miR-92b-3p, hsa-miR-23b-3p, hsa-miR-548ar-3p,
hsa-miR-6715b-3p, hsa-miR-603, hsa-miR-510-3p, hsa-miR-6778-3p, hsa-miR-4257, hsa-miR-6134, hsa-miR-203a-3p, hsa-miR-380-5p, hsa-miR-6507-5p, hsa-miR-4530, hsa-miR-379-3p, hsa-miR-4487, hsa-miR-4729, hsa-miR-6860, hsa-let-7g-3p, hsa-miR-299-5p, hsa-miR-583, hsa-miR-2682-5p, hsa-miR-4528, hsa-miR-5088-3p, hsa-miR-4261, hsa-miR-1266-3p, hsa-miR-6884-3p, hsa-miR-105-5p, hsa-miR-6863,
hsa-miR-6085, hsa-miR-6793-5p, hsa-miR-326, hsa-miR-6771-3p, hsa-miR-4438, hsa-miR-1287-3p, hsa-miR-5692a, hsa-miR-8083, hsa-miR-4525, hsa-miR-3153, hsa-miR-8057, hsa-miR-1247-5p, hsa-miR-6877-3p, hsa-miR-505-3p, hsa-miR-6872-5p, hsa-miR-6883-3p, hsa-miR-5010-5p, hsa-miR-548aj-3p, hsa-miR-4429, hsa-miR-5702, hsa-miR-6077, hsa-miR-612, hsa-miR-3529-5p, hsa-miR-297, hsa-miR-4679,
hsa-miR-3128, hsa-miR-138-1-3p, hsa-miR-637, hsa-miR-324-3p, hsa-miR-98-5p, hsa-miR-208b-5p, hsa-miR-6516-5p, hsa-miR-7977, hsa-miR-19b-1-5p, hsa-miR-367-3p, hsa-miR-185-3p, hsa-miR-576-3p, hsa-miR-3143, hsa-miR-200b-3p, hsa-miR-1-3p, hsa-miR-3156-5p, hsa-miR-375-3p, hsa-miR-4720-5p, hsa-miR-4263, hsa-miR-548x-3p, hsa-miR-6129, hsa-miR-144-3p, hsa-miR-5189-5p, hsa-miR-3614-5p, hsa-miR-8052,
hsa-miR-892c-5p, hsa-miR-30d-5p, hsa-miR-96-5p, hsa-miR-1343-3p, hsa-miR-199a-3p, hsa-miR-19a-3p, hsa-miR-31-5p, hsa-miR-28-5p, hsa-miR-338-3p, hsa-miR-411-3p, hsa-miR-208a-5p, hsa-miR-3666, hsa-miR-200c-5p, hsa-miR-627-3p, hsa-miR-148b-3p, hsa-miR-6884-5p, hsa-miR-4499, hsa-miR-4498, hsa-miR-584-5p, hsa-miR-4765, hsa-miR-548j-3p, hsa-miR-7155-5p, hsa-miR-30a-5p, hsa-miR-193b-3p, hsa-miR-6796-3p,
hsa-miR-4287, hsa-miR-3197, hsa-miR-4463, hsa-miR-4662a-3p, hsa-miR-4492, hsa-miR-625-3p, hsa-miR-6838-5p, hsa-miR-548t-5p, hsa-miR-222-5p, hsa-miR-433-3p, hsa-miR-8063, hsa-miR-380-3p, hsa-miR-6829-5p, hsa-miR-8061, hsa-miR-4735-3p, hsa-miR-4745-5p, hsa-miR-34c-5p, hsa-miR-3619-5p, hsa-miR-634, hsa-miR-516a-3p, hsa-miR-527, hsa-miR-33a-3p, hsa-miR-4646-5p, hsa-miR-210-3p, hsa-miR-6890-3p,
hsa-miR-196a-5p, hsa-miR-300, hsa-miR-5089-3p, hsa-miR-539-5p, hsa-miR-1323, hsa-miR-27b-3p, hsa-miR-4311, hsa-miR-561-5p, hsa-miR-942-5p, hsa-miR-5690, hsa-miR-4789-5p, hsa-miR-635, hsa-miR-632, hsa-miR-769-5p, hsa-miR-1244, hsa-miR-7847-3p, hsa-miR-340-5p, hsa-miR-630, hsa-miR-4700-5p, hsa-miR-379-5p, hsa-miR-2467-3p, hsa-miR-4418, hsa-miR-4452, hsa-miR-6852-5p, hsa-miR-557,
hsa-miR-4727-3p, hsa-miR-30b-3p, hsa-miR-1185-1-3p, hsa-miR-1910-5p, hsa-miR-7849-3p, hsa-miR-6749-3p, hsa-miR-513a-3p, hsa-let-7b-5p, hsa-miR-7111-3p, hsa-miR-495-3p, hsa-miR-744-5p, hsa-miR-128-3p, hsa-miR-6785-5p, hsa-miR-590-3p, hsa-miR-1260b, hsa-miR-378g, hsa-miR-4775, hsa-let-7c-5p, hsa-miR-3925-5p, hsa-miR-30b-5p, hsa-miR-3620-5p, hsa-miR-181b-5p, hsa-miR-6511a-5p, hsa-miR-3924, hsa-miR-181c-5p,
hsa-miR-106a-3p, hsa-miR-511-3p, hsa-miR-940, hsa-miR-524-5p, hsa-miR-7-5p, hsa-miR-199b-5p, hsa-miR-619-3p, hsa-miR-5685, hsa-miR-506-3p, hsa-miR-155-5p, hsa-miR-3652, hsa-miR-32-3p, hsa-miR-6731-3p, hsa-miR-424-5p, hsa-miR-887-5p, hsa-miR-4450, hsa-miR-6891-3p, hsa-miR-6780a-3p, hsa-miR-4667-5p, hsa-miR-485-5p, hsa-miR-432-3p, hsa-miR-449c-5p, hsa-miR-7854-3p, hsa-miR-6840-3p, hsa-miR-133b,
hsa-miR-623, hsa-miR-6808-5p, hsa-miR-548k, hsa-miR-1233-5p, hsa-miR-4662a-5p, hsa-miR-8073, hsa-miR-7108-5p, hsa-miR-490-3p, hsa-miR-135b-5p, hsa-miR-8062, hsa-miR-376c-3p, hsa-miR-6851-5p, hsa-miR-199a-5p, hsa-miR-130a-3p, hsa-miR-151a-3p, hsa-miR-519b-3p, hsa-miR-17-3p, hsa-miR-1322, hsa-miR-6726-3p, hsa-miR-548au-3p, hsa-miR-3133, hsa-miR-329-5p, hsa-miR-6813-5p, hsa-miR-519a-3p, hsa-miR-1276,
hsa-miR-3620-3p, hsa-miR-6504-3p, hsa-miR-10a-5p, hsa-miR-935, hsa-miR-138-5p, hsa-miR-6831-5p, hsa-miR-190a-5p, hsa-miR-6847-3p, hsa-miR-342-3p, hsa-miR-346, hsa-miR-3170, hsa-miR-548aj-5p, hsa-miR-4430, hsa-miR-6858-3p, hsa-miR-1297, hsa-miR-3615, hsa-miR-6783-3p, hsa-miR-520g-3p, hsa-miR-7106-3p, hsa-miR-575, hsa-miR-1304-5p, hsa-miR-3606-3p, hsa-miR-146a-5p, hsa-miR-15a-5p, hsa-miR-33b-5p,
hsa-miR-10b-5p, hsa-miR-4481, hsa-miR-129-5p, hsa-miR-3622b-3p, hsa-miR-548n, hsa-miR-1185-2-3p, hsa-miR-3187-5p, hsa-miR-4675, hsa-miR-6864-3p, hsa-miR-6788-5p, hsa-miR-302a-5p, hsa-miR-631, hsa-miR-1273h-5p, hsa-miR-548ah-3p, hsa-miR-7111-5p, hsa-miR-22-3p, hsa-miR-6513-5p, hsa-miR-558, hsa-miR-4733-3p, hsa-miR-140-5p, hsa-miR-889-3p, hsa-miR-484, hsa-miR-301a-3p, hsa-miR-573, hsa-miR-7974,
hsa-miR-4310, hsa-miR-3065-5p, hsa-miR-93-5p, hsa-miR-875-5p, hsa-miR-16-5p, hsa-miR-101-3p, hsa-miR-4644, hsa-miR-5006-3p, hsa-miR-125a-5p, hsa-miR-3689b-3p, hsa-miR-335-5p, hsa-miR-6857-5p, hsa-miR-18a-3p, hsa-miR-1238-3p, hsa-miR-20b-5p, hsa-miR-32-5p, hsa-miR-6755-5p, hsa-miR-20a-5p, hsa-miR-4468, hsa-miR-4700-3p, hsa-miR-450a-1-3p, hsa-miR-4262, hsa-miR-103a-3p, hsa-miR-8089, hsa-miR-5692c,
hsa-miR-4664-5p, hsa-miR-4441, hsa-miR-4717-5p, hsa-miR-6878-5p, hsa-miR-508-3p, hsa-miR-136-5p, hsa-miR-141-3p, hsa-miR-450b-5p, hsa-miR-130b-3p, hsa-miR-4458, hsa-miR-1245b-3p, hsa-miR-1285-3p, hsa-miR-6794-3p, hsa-miR-582-5p, hsa-miR-98-3p, hsa-miR-548d-3p, hsa-miR-4503, hsa-let-7a-2-3p, hsa-miR-519c-3p, hsa-miR-5681b, hsa-miR-320d, hsa-miR-7157-5p, hsa-miR-218-5p, hsa-let-7i-5p, hsa-miR-542-3p,
hsa-miR-202-3p, hsa-miR-4741, hsa-miR-605-3p, hsa-miR-3190-3p, hsa-miR-6130, hsa-miR-5196-3p, hsa-miR-5701, hsa-let-7c-3p, hsa-miR-3927-3p, hsa-miR-223-5p, hsa-miR-3194-3p, hsa-miR-3690, hsa-miR-4799-3p, hsa-miR-370-3p, hsa-miR-2113, hsa-miR-6499-3p, hsa-miR-6890-5p, hsa-miR-3665, hsa-miR-369-5p, hsa-miR-7106-5p, hsa-miR-6869-5p, hsa-miR-4318, hsa-miR-19a-5p, hsa-miR-6073, hsa-miR-129-2-3p,
hsa-miR-3622a-3p, hsa-miR-195-5p, hsa-miR-378i, hsa-miR-466, hsa-miR-3913-5p, hsa-miR-3940-5p, hsa-miR-6072, hsa-miR-106b-3p, hsa-miR-939-3p, hsa-miR-6774-5p, hsa-miR-7851-3p, hsa-miR-23a-3p, hsa-miR-378a-3p, hsa-miR-675-5p, hsa-miR-149-3p, hsa-miR-1296-3p, hsa-miR-6881-3p, hsa-miR-30e-5p, hsa-miR-6746-5p, hsa-miR-154-3p, hsa-miR-4270, hsa-miR-4533, hsa-miR-5010-3p, hsa-miR-4480, hsa-miR-574-3p,
hsa-miR-215-5p, hsa-miR-590-5p, hsa-miR-107, hsa-miR-4635, hsa-miR-194-5p, hsa-miR-6806-5p, hsa-miR-2052, hsa-miR-378b, hsa-miR-548c-3p, hsa-miR-150-3p, hsa-miR-548ae-3p, hsa-miR-3680-3p, hsa-miR-4643, hsa-miR-487b-3p, hsa-miR-342-5p, hsa-let-7a-3p, hsa-miR-221-3p, hsa-miR-491-5p, hsa-miR-6830-3p, hsa-miR-3649, hsa-miR-29a-3p, hsa-miR-429, hsa-miR-409-5p, hsa-miR-6883-5p, hsa-miR-378e,
hsa-miR-545-3p, hsa-miR-6792-3p, hsa-miR-6873-3p, hsa-miR-4804-3p, hsa-miR-1304-3p, hsa-miR-8055, hsa-miR-2276-3p, hsa-miR-3202, hsa-miR-5691, hsa-miR-23b-5p, hsa-miR-3199, hsa-miR-541-5p, hsa-miR-548az-5p, hsa-miR-106b-5p, hsa-miR-423-5p, hsa-miR-6778-5p, hsa-miR-3609, hsa-miR-30a-3p, hsa-miR-4753-5p, hsa-miR-376a-5p, hsa-miR-4638-5p, hsa-miR-4742-5p, hsa-miR-3929, hsa-miR-5590-3p, hsa-miR-6765-3p,
hsa-miR-409-3p, hsa-miR-4799-5p, hsa-miR-144-5p, hsa-miR-136-3p, hsa-miR-507, hsa-miR-7113-5p, hsa-miR-374a-5p, hsa-miR-183-5p, hsa-miR-320c, hsa-miR-548ah-5p, hsa-miR-4780, hsa-miR-4500, hsa-miR-320a-3p, hsa-miR-1228-3p, hsa-miR-3124-3p, hsa-miR-1277-3p, hsa-miR-452-5p, hsa-miR-154-5p, hsa-miR-501-5p, hsa-miR-6814-5p, hsa-miR-4273, hsa-miR-374b-5p, hsa-miR-506-5p, hsa-miR-3144-5p, hsa-miR-3613-3p,
hsa-miR-6747-5p, hsa-miR-6805-3p, hsa-miR-7160-5p, hsa-miR-6780a-5p, hsa-miR-3065-3p, hsa-miR-518c-5p, hsa-miR-663a, hsa-miR-29c-3p, hsa-miR-548h-3p, hsa-miR-4773, hsa-miR-4639-3p, hsa-miR-665, hsa-miR-7156-5p, hsa-miR-4446-5p, hsa-miR-181a-5p, hsa-miR-5009-5p, hsa-miR-6829-3p, hsa-miR-4464, hsa-miR-149-5p, hsa-miR-1226-3p, hsa-miR-17-5p, hsa-miR-532-3p, hsa-miR-3714, hsa-miR-513a-5p, hsa-miR-1249-5p,
hsa-miR-624-3p, hsa-miR-365b-5p, hsa-miR-589-3p, hsa-miR-1260a, hsa-miR-3646, hsa-miR-329-3p, hsa-miR-490-5p, hsa-miR-187-3p, hsa-miR-15b-5p, hsa-miR-6766-5p, hsa-miR-5693, hsa-miR-30c-5p, hsa-miR-1910-3p, hsa-miR-505-5p, hsa-miR-378c, hsa-miR-9-5p, hsa-miR-30c-1-3p, hsa-miR-125b-5p, hsa-miR-6811-5p, hsa-miR-4768-3p, hsa-miR-143-5p, hsa-miR-330-3p, hsa-miR-563, hsa-miR-6731-5p, hsa-let-7e-5p,
hsa-miR-548an, hsa-miR-5585-3p, hsa-miR-145-5p, hsa-miR-4282, hsa-miR-576-5p, hsa-miR-4685-3p, hsa-miR-422a, hsa-miR-4490, hsa-miR-4753-3p, hsa-miR-99b-3p, hsa-miR-5698, hsa-miR-6515-5p, hsa-miR-6133, hsa-miR-137-3p, hsa-miR-519e-5p, hsa-miR-5582-3p, hsa-miR-3973, hsa-miR-5094, hsa-miR-3688-5p, hsa-miR-198, hsa-miR-5697, hsa-miR-1247-3p, hsa-miR-6753-5p, hsa-miR-124-3p, hsa-miR-6742-3p,
hsa-miR-5695, hsa-miR-3691-3p, hsa-miR-4711-3p, hsa-miR-6880-5p, hsa-let-7a-5p, hsa-miR-4284, hsa-miR-608, hsa-miR-4783-5p, hsa-miR-877-3p, hsa-miR-4294, hsa-miR-211-3p, hsa-miR-6819-3p, hsa-miR-518a-5p, hsa-miR-4760-5p, hsa-miR-133a-3p, hsa-miR-190b-5p, hsa-miR-331-3p, hsa-miR-190a-3p, hsa-miR-4755-3p, hsa-miR-6795-3p, hsa-miR-10a-3p, hsa-miR-4772-3p, hsa-miR-539-3p, hsa-miR-382-3p, hsa-miR-3689c,
hsa-miR-6809-5p, hsa-miR-19b-3p, hsa-miR-432-5p, hsa-miR-6777-5p, hsa-miR-4715-3p, hsa-miR-578, hsa-miR-142-5p, hsa-miR-3606-5p, hsa-miR-330-5p, hsa-miR-3672, hsa-miR-6768-3p, hsa-let-7g-5p, hsa-miR-1468-3p, hsa-miR-296-3p, hsa-miR-6514-3p, hsa-miR-93-3p, hsa-miR-545-5p, hsa-miR-3122, hsa-miR-6760-5p, hsa-miR-27a-3p, hsa-miR-6811-3p, hsa-miR-34b-5p, hsa-miR-5001-3p, hsa-miR-5003-3p, hsa-miR-153-3p,
hsa-miR-3978, hsa-miR-6780b-3p, hsa-miR-4445-5p, hsa-miR-4728-5p, hsa-miR-122b-5p, hsa-miR-3681-3p, hsa-miR-200a-3p, hsa-miR-4470, hsa-miR-548z, hsa-miR-182-5p, hsa-miR-129-1-3p, hsa-miR-6814-3p, hsa-miR-369-3p
